microRNA set: GO0008158 hedgehog receptor activity
Species: Homo sapiens
Database: miEAA, miRWalk GO mature

microRNAs (6):
hsa-let-7a-5p, hsa-miR-124-3p, hsa-miR-128-3p, hsa-miR-212-3p, hsa-miR-335-5p, hsa-miR-33a-5p
